microRNA set: axon midline choice point recognition (GO:0016199)
Species: Rattus norvegicus
Database: miEAA, GO Annotations indirect mature

microRNAs (1):
rno-miR-195-5p
